Transcription factor: ZNF814 (zinc finger protein 814)
Species: Homo sapiens
Database: ChEA3 tissue library, retina
Content: genes co-expressed with the factor in samples of this tissue

Co-expressed genes (300):
ZNF493, ZNF347, ZDHHC15, ZNF585A, ZNF562, ZNF506, ZNF788P, ZNF546, ZNF765, HEMK2, ZNF224, TPM3P9, ZNF430, C15orf40, ZNF471, CSPG4P12, GSDMB, ZNF8, AC024560.3, ZNF429, ZNF333, ZNF445, MPV17L, ZNF480, ZSCAN30,
CECR7, ZNF225, KLF8, FGF13, CRYBB2P1, ZNF793, LINC02210, ZNF426, ZNF383, ZNF850, ZNF766, ZNF585B, TPTEP1, ARL10, RPS6KA5, CEP43, ZNF527, NEDD4, KIAA1328, GOLGA2P5, ZNF26, HINFP, SLC1A6, ZNF829, FAM241A,
CACNA1A, ODF2L, CFLAR, SZT2, ZNF70, BLOC1S6, ZNF19, PXMP4, ZBTB8B, ZNF431, SRD5A1, ZNF780A, B4GALNT2, CYB5R5, C2orf92, MIPOL1, ZNF37BP, HLA-DQA1, FRK, RPAP2, INTU, TMEM45A, ZNF286B, ZNF557, SLC35E3,
KPNA5, FAM227A, ZNF200, ZNF114, ZNF100, LINS1, CCDC30, PEX26, FIRRM, GFOD2, RBM28, KATNAL2, EFHC1, DZANK1, TTC34, ZNF101, ZNF66, ASTN2, ZNF840P, ATP9B, ZNF674, CYB5R4, TCEANC2, LINC00680, GK5,
AR, ADAM32, SPATA6L, CYP46A1, SEPTIN7P2, TBC1D8B, ZKSCAN3, FBXO15, HELB, RSPRY1, PGBD2, CCDC144BP, ZNF774, INO80C, CCDC125, C12orf76, ERVW-1, THUMPD1, KCNV1, ORC4, ZNF813, NXNL2, KLRD1, POLR1HASP, WHAMMP3,
FTO, PRDM7, APOL4, ZNF571, AKR1B15, ZNF675, ANGPT4, RAD51D, AC008072.1, CFAP69, CCDC90B, ASB3, SFT2D2, FAM228B, GPR82, PCDHA4, GABPB2, USP41P, FSIP2, RP11-111M22.2, ZNF542P, FCRL5, LHFPL5, XAF1, MORC4,
REL, KRABD5, HLA-L, CCDC169, MTRFR, RDH16, PDE1B, ARHGAP28, ARHGAP15, SULT1B1, HTN1, NFX1, EFCAB12, ZNF667, DRC8, CDH26, RP11-536C10.3, NOPCHAP1, CFAP251, TCAF2, RP11-749H20.3, AP002962.1, TPRXL, ACSM2A, ZNF529,
SPN, EPPIN, GRIN2B, KYNU, DIPK2B, ZNF726, SLC27A5, CTD-3088G3.8, WDPCP, HNRNPA1P54, MTND6P14, ADGRF1, MYORG, SEL1L2, CCDC122, TMEM182, CAPS, ANKRD20A19P, KIAA2012, ABCA9, DACT3, NBPF1, HYKK, MTO1, TAMM41,
SKINT1L, LCLAT1, FAM221A, RP11-307A17.2, ANKLE1, ZC3H11D, TVP23A, SPINK9, NBPF9, KIR3DX1, AP000347.2, TMEM212, CA5A, MYLK3, ZNF519, CDH8, AL138479.3, HTN3, DELEC1, ALG11, IQCF3, CTD-2311M21.2, CHST12, ZNF44, RPL23AP82,
XRCC2, CTC-281F24.3, PTGES3L, GSTM2, GADL1, OLA1P3, CLEC2D, DNM1P51, SLFN12L, ZNF37A, ASB4, CYP3A5, ZNF826P, HEMK1, TFPI, ABO, CYP4A11, LRRC74B, CCDC144A, ZNF630, RP11-504P24.3, CRLF3, POTEC, MAB21L3, COL28A1,
OR4A14P, FMO5, RP11-9J18.1, BORCS8, NPAP1, GYG2P1, ANXA13, ZNF442, SFTPB, CLN5, GABRP, AL356289.1, OR7E94P, CACNB4, ACSF3, KCTD19, SHISAL2A, AP4S1, PLEKHM1P1, SPTLC3, TEX9, TNFRSF9, ZNF891, CFAP54, TMC2,
WHAMMP2, ATXN3, RP11-568K15.1, MUC17, RP11-455G16.1, HHLA1, LILRB4, SOD2, SULT1C5P, MCM9, IYD, TRPM8, SCIMP, GSTO2, ANKRD26P1, SHISA9, AC073065.3, NOS1, HERC2P4, MYOM3, CAPS2, C4orf36, EFCAB3, PATE4, FBXO24
